microRNA set: TPM1
Species: Homo sapiens
Database: miEAA, NPInter mature

microRNAs (96):
hsa-miR-519e-3p, hsa-miR-516a-3p, hsa-miR-1289, hsa-miR-576-3p, hsa-miR-199a-3p, hsa-miR-527, hsa-miR-514a-3p, hsa-miR-4302, hsa-miR-572, hsa-miR-367-3p, hsa-miR-4268, hsa-miR-1236-3p, hsa-miR-3182, hsa-miR-920, hsa-miR-1207-3p, hsa-miR-2909, hsa-miR-375-3p, hsa-miR-1302, hsa-miR-3138, hsa-miR-198, hsa-miR-3148, hsa-miR-32-3p, hsa-miR-1202, hsa-miR-224-3p, hsa-miR-493-3p,
hsa-miR-3155a, hsa-miR-744-3p, hsa-miR-4273, hsa-miR-200a-3p, hsa-miR-766-3p, hsa-miR-320d, hsa-miR-1226-3p, hsa-miR-589-3p, hsa-miR-512-3p, hsa-miR-516b-3p, hsa-miR-1250-5p, hsa-miR-940, hsa-miR-4298, hsa-miR-924, hsa-miR-3153, hsa-miR-452-3p, hsa-miR-3140-3p, hsa-miR-514b-3p, hsa-miR-320b, hsa-miR-425-3p, hsa-miR-30c-2-3p, hsa-miR-190a-5p, hsa-miR-105-3p, hsa-miR-148a-3p, hsa-miR-718,
hsa-miR-190b-5p, hsa-miR-496, hsa-miR-29c-3p, hsa-miR-1296-5p, hsa-miR-181a-2-3p, hsa-miR-620, hsa-miR-875-3p, hsa-miR-323b-3p, hsa-miR-149-3p, hsa-miR-518a-3p, hsa-miR-219a-2-3p, hsa-miR-141-3p, hsa-miR-629-3p, hsa-miR-4263, hsa-miR-550a-5p, hsa-miR-324-3p, hsa-miR-4294, hsa-miR-1270, hsa-miR-320a-3p, hsa-miR-320c, hsa-miR-488-3p, hsa-miR-148b-3p, hsa-miR-4267, hsa-miR-544a, hsa-miR-1272,
hsa-miR-935, hsa-miR-2116-3p, hsa-miR-1913, hsa-miR-4279, hsa-miR-128-3p, hsa-miR-1287-5p, hsa-miR-155-3p, hsa-miR-515-3p, hsa-miR-199b-3p, hsa-miR-600, hsa-miR-1976, hsa-miR-612, hsa-miR-1285-3p, hsa-miR-877-3p, hsa-miR-1237-3p, hsa-miR-22-3p, hsa-miR-769-3p, hsa-miR-127-3p, hsa-miR-30c-1-3p, hsa-miR-2114-3p, hsa-miR-145-3p
